Relations of Homo sapiens ALDH18A1 in curated interaction databases, through Pathway Commons

ALDH18A1 interacts with ACE2 (BioGRID) [PMID 36057605]; ADAMTS13 (BioGRID) [PMID 33961781]; ADARB2 (HPRD) [PMID 17000644]; ADRB2 (BioGRID) [PMID 23798571]; AGR2 (BioGRID) [PMID 30575818]; AGTRAP (IntAct/BioGRID) [PMID 25416956]; AKIRIN2 (BioGRID) [PMID 34711951]; AMACR (BioGRID) [PMID 33961781]; ANG (IntAct) [PMID 28777577]; ANKRD55 (BioGRID) [PMID 31620119]; ANLN (BioGRID) [PMID 31586073]; ANO7 (BioGRID) [PMID 32176628]; ARHGAP18 (BioGRID) [PMID 35271311]; ARHGAP24 (BioGRID) [PMID 36168627]; ARHGAP25 (BioGRID) [PMID 32203420]; ARHGAP39 (BioGRID) [PMID 32203420]; ARHGEF40 (IntAct/BioGRID) [PMID 32203420]; ARID5B (HPRD) [PMID 17000644]; ARL10 (BioGRID) [PMID 35844135]; ASXL2 (BioGRID) [PMID 36180891]; ATP6V1F (BioGRID) [PMID 35271311]; BCKDK (HPRD) [PMID 17000644]; BCL2L14 (IntAct/BioGRID) [PMID 30833792]; BGLT3 (BioGRID) [PMID 32347575]; BIRC3 (BioGRID) [PMID 30948266].
ALDH18A1 interacts with BZW1 (BioGRID) [PMID 31536960]; C2CD4B (BioGRID) [PMID 33961781]; C9orf78 (BioGRID) [PMID 35241646]; CAPZB (BioGRID) [PMID 35271311]; CBLL1 (IntAct/BioGRID) [PMID 36266428]; CBX1 (IntAct/BioGRID) [PMID 20360068]; CCNF (BioGRID) [PMID 33729478, 36114006]; CDC42 (BioGRID) [PMID 31478661]; CDK2 (BioGRID) [PMID 21319273]; CDK7 (IntAct/BioGRID) [PMID 32707033, 36042349]; CENPV (HPRD) [PMID 17000644]; CERK (IntAct/BioGRID) [PMID 26496610]; CFTR (IntAct) [PMID 36012204]; CHD2 (HPRD) [PMID 17000644]; CHMP4B (BioGRID) [PMID 31586073]; CHMP4C (BioGRID) [PMID 31586073]; CIT (BioGRID) [PMID 31586073]; CLTA (BioGRID) [PMID 35271311]; CLTB (BioGRID) [PMID 35271311]; CMTM5 (IntAct/BioGRID) [PMID 25416956]; COP1 (BioGRID) [PMID 37689310]; COQ9 (IntAct/BioGRID) [PMID 32296183]; CS (BioGRID) [PMID 34079125]; CTCF (BioGRID) [PMID 30459231]; CUL3 (IntAct/BioGRID) [PMID 21145461, 35563538].
ALDH18A1 interacts with DARS2 (IntAct/BioGRID) [PMID 32296183]; DCP1A (IntAct/BioGRID) [PMID 26496610]; DCPS (BioGRID) [PMID 29478914]; DDRGK1 (BioGRID) [PMID 32807901]; DDX1 (BioGRID) [PMID 22939629]; DNAJB6 (BioGRID) [PMID 35271311]; DOCK8 (IntAct/BioGRID) [PMID 32203420]; DOT1L (BioGRID) [PMID 35850772]; DYRK1A (BioGRID) [PMID 30773093]; EDC3 (BioGRID) [PMID 35271311]; EDC4 (BioGRID) [PMID 35271311]; EFTUD2 (BioGRID) [PMID 28515276]; EGLN3 (BioGRID) [PMID 26972000]; EMC3 (BioGRID) [PMID 35271311]; EP300 (BioGRID) [PMID 33742100]; ERP44 (BioGRID) [PMID 24981860]; ESR1 (IntAct/BioGRID) [PMID 31527615]; EZH2 (BioGRID) [PMID 36517590]; FAHD1 (BioGRID) [PMID 33961781]; FAM120C (HPRD) [PMID 17000644]; FANCD2 (BioGRID) [PMID 31180492]; FASTKD3 (IntAct) [PMID 20869947]; FBXW7 (BioGRID) [PMID 33658012]; FHIP1A (IntAct) [PMID 34882091]; FKBP10 (BioGRID) [PMID 31536960].
ALDH18A1 interacts with FKBP9 (BioGRID) [PMID 31536960]; FLT1 (IntAct/BioGRID) [PMID 35384245]; FLT3 (IntAct/BioGRID) [PMID 35384245]; G3BP1 (BioGRID) [PMID 26777405]; GNB2 (BioGRID) [PMID 37689310]; GOLT1B (IntAct/BioGRID) [PMID 26496610]; GRPEL1 (BioGRID) [PMID 31536960]; HDAC5 (BioGRID) [PMID 21081666]; HDLBP (BioGRID) [PMID 36244648]; HEXIM1 (BioGRID) [PMID 29845934]; HNRNPA2B1 (BioGRID) [PMID 35271311]; HSPA8 (BioGRID) [PMID 32687490]; HSPD1 (IntAct/BioGRID) [PMID 29568061]; IDH2 (BioGRID) [PMID 24981860]; ILF2 (BioGRID) [PMID 22939629]; ILF3 (BioGRID) [PMID 22939629]; INO80B (HPRD) [PMID 17000644]; JUN (IntAct) [PMID 25609649]; KAT6A (BioGRID) [PMID 36180891]; KDF1 (BioGRID) [PMID 32239614]; KDM4C (IntAct/BioGRID) [PMID 24981860]; KIF14 (BioGRID) [PMID 31586073]; KIF23 (BioGRID) [PMID 31586073]; LATS2 (BioGRID) [PMID 24255178]; LGALS9 (BioGRID) [PMID 31995728].
ALDH18A1 interacts with LLGL2 (IntAct/BioGRID) [PMID 26496610]; LRRK2 (IntAct) [PMID 31046837]; MAD2L2 (BioGRID) [PMID 30154076]; MEN1 (BioGRID) [PMID 35850772]; MEPCE (BioGRID) [PMID 29845934]; MOV10 (BioGRID) [PMID 22658674]; MRPL58 (IntAct/BioGRID) [PMID 20186120]; MTHFD1 (BioGRID) [PMID 22939629, 24981860]; MYC (IntAct/BioGRID) [PMID 17314511, 29467282, 36424410]; MYLK4 (IntAct/BioGRID) [PMID 32707033]; NBR1 (BioGRID) [PMID 33545068]; NFATC2 (BioGRID) [PMID 27637333]; NONO (BioGRID) [PMID 22939629]; NR2C2 (BioGRID) [PMID 30463901]; NR3C1 (BioGRID) [PMID 28611094, 35124280]; NT5C3A (IntAct/BioGRID) [PMID 30833792]; NTRK1 (BioGRID) [PMID 25921289]; NUPR1 (BioGRID) [PMID 32780723]; NXF1 (BioGRID) [PMID 22658674]; OGT (HPRD) [PMID 17000644]; PAFAH1B1 (BioGRID) [PMID 37689310]; PARP12 (HPRD) [PMID 17000644]; PDHA1 (BioGRID) [PMID 34079125]; PDK1 (IntAct/BioGRID) [PMID 29568061]; PIAS1 (BioGRID) [PMID 34537242].
ALDH18A1 interacts with PIH1D1 (BioGRID) [PMID 28515276]; PLEKHA4 (BioGRID) [PMID 31091453]; PPP1CA (BioGRID) [PMID 29669786]; PPP1R10 (HPRD) [PMID 17000644]; PPP1R15A (IntAct) [PMID 29109149]; PPP1R21 (BioGRID) [PMID 33961781]; PPP2R1A (BioGRID) [PMID 31536960]; PREX1 (IntAct/BioGRID) [PMID 32203420]; PRKCZ (IntAct/BioGRID) [PMID 32707033]; PRKN (BioGRID) [PMID 35256949, 35509820]; PRMT1 (BioGRID) [PMID 34728620]; PTPRR (IntAct/BioGRID) [PMID 27880917]; QPRT (BioGRID) [PMID 31536960]; RAF1 (BioGRID) [PMID 36244648]; RALB (IntAct/BioGRID) [PMID 28514442, 33961781]; RBAK (HPRD) [PMID 17000644]; RBM39 (BioGRID) [PMID 28302793]; RECQL4 (BioGRID) [PMID 29229926]; RNF123 (BioGRID) [PMID 29676528]; RREB1 (HPRD) [PMID 17000644]; RRP1B (IntAct) [PMID 20926688]; RSBN1 (HPRD) [PMID 17000644]; RUFY1 (BioGRID) [PMID 36282215]; SENP3 (BioGRID) [PMID 26511642]; SF3A1 (BioGRID) [PMID 24981860].
ALDH18A1 interacts with SF3A3 (BioGRID) [PMID 24981860]; SH2D3C (IntAct/BioGRID) [PMID 31980649]; SHMT2 (BioGRID) [PMID 22658674, 24981860]; SIRT4 (IntAct) [PMID 25525879]; SIRT5 (BioGRID) [PMID 35770730]; SIRT7 (BioGRID) [PMID 22586326]; SMCHD1 (BioGRID) [PMID 24981860]; SMU1 (BioGRID) [PMID 37689310]; SOS2 (IntAct/BioGRID) [PMID 32203420]; SPTBN1 (HPRD) [PMID 17000644]; STAU1 (BioGRID) [PMID 23125841, 30948266]; STK11 (IntAct/BioGRID) [PMID 34591612]; SUMO1 (IntAct/HPRD) [PMID 17000644]; SYCE1L (BioGRID) [PMID 32296183]; TAOK2 (IntAct/BioGRID) [PMID 32707033]; TCF3 (BioGRID) [PMID 22354994]; TES (BioGRID) [PMID 28378594]; TGFB1 (BioGRID) [PMID 27684187]; TIAM1 (BioGRID) [PMID 32203420]; TIMM13 (BioGRID) [PMID 22939629]; TIPARP (BioGRID) [PMID 35439318]; TLR6 (HPRD) [PMID 17000644]; TNFRSF10A (IntAct/BioGRID) [PMID 30833792]; TP53 (BioGRID) [PMID 32807901]; TRIM14 (BioGRID) [PMID 29053956].
ALDH18A1 interacts with TRIM21 (BioGRID) [PMID 24981860]; TRIM33 (BioGRID) [PMID 36261009]; TRIM67 (BioGRID) [PMID 36215168]; TRMT61B (IntAct/BioGRID) [PMID 29568061]; TUBGCP5 (IntAct/BioGRID) [PMID 26496610]; U2SURP (BioGRID) [PMID 24981860]; UBQLN2 (BioGRID) [PMID 30442662]; UBR2 (BioGRID) [PMID 25582440]; UCHL3 (BioGRID) [PMID 30559450]; UFL1 (BioGRID) [PMID 32807901]; USP15 (BioGRID) [PMID 33378683]; USP53 (BioGRID) [PMID 35654790]; VCAM1 (IntAct) [PMID 22623428]; VCP (BioGRID) [PMID 23383273]; VIRMA (BioGRID) [PMID 29507755]; VPS35 (BioGRID) [PMID 31536960]; WDR33 (HPRD) [PMID 17000644]; WWOX (BioGRID) [PMID 30619736]; YARS2 (BioGRID) [PMID 33961781]; ZC3H7A (BioGRID) [PMID 30995489]; ZDHHC5 (IntAct) [PMID 31402609]; ZFP36L1 (IntAct) [PMID 36931259]; ZMYND11 (HPRD) [PMID 17000644]; ZNF174 (HPRD) [PMID 17000644]; ZNF317 (HPRD) [PMID 17000644].
ALDH18A1 interacts with ZNF592 (HPRD) [PMID 17000644]; ZNF687 (HPRD) [PMID 17000644]; ZNF768 (HPRD) [PMID 17000644]; ZRANB1 (IntAct/BioGRID) [PMID 19615732, 35944360]; ZSCAN12 (HPRD) [PMID 17000644]; ZUP1 (BioGRID) [PMID 29576527].